Organism: Mus musculus
Source: miEAA, miRTarBase mature

microRNAs (3):
- mmu-miR-190a-5p
- mmu-miR-297a-5p
- mmu-miR-34b-5p

microRNA set: Camta2
